Fontaine progeroid syndrome
Danio rerio, Alliance of Genome Resources disease annotations

A progeroid syndrome that is characterized by poor growth, abnormal skeletal features, and distinctive craniofacial features with sagging, thin skin, and decreased subcutaneous fat suggesting an aged appearance that is most pronounced in infancy and improves with time and that has material basis in heterozygous mutation in the SLC25A24 gene on chromosome 1p36.

Identifier: DOID:0051067
Synonyms: Congenital Progeroid Syndrome, Petty Type; CRANIOFACIAL DYSOSTOSIS, HYPERTRICHOSIS, HYPOPLASIA OF LABIA MAJORA, DENTAL AND EYE ANOMALIES, PATENT DUCTUS ARTERIOSUS, AND NORMAL INTELLIGENCE; Craniofacial dysostosis, patent ductus arteriosus, hypertrichosis, hypoplasia of labia majora, dental and eye anomalies; Fontaine Progeroid Syndrome; FPS; GCM syndrome
Parent terms: is a patent ductus arteriosus; is a progeria; is a hypertrichosis; is a Growth Disorders; is a Multiple Abnormalities; is a Craniofacial Abnormalities
Evidence codes: IEA electronic annotation

Associated genes (1):
- slc25a24 (solute carrier family 25 member 24): implicated via orthology, IEA based on SLC25A24 (Hsa)
